protoheme IX farnesyltransferase activity
Nakaseomyces glabratus CBS 138, Gene Ontology annotations

Catalysis of the reaction: protoheme IX + (2E,6E)-farnesyl diphosphate + H2O = heme O + diphosphate.

Identifier: GO:0008495
Synonyms: haem O synthase activity; heme A:farnesyltransferase activity; heme O synthase activity; protohaem IX farnesyltransferase activity
Parent terms: is a prenyltransferase activity
Aspect: molecular function
Evidence codes: IEA electronic annotation

Genes annotated directly (1):
- CAGL0F03685g: enables, IEA
